DrugBank Drug Targets
Organism: Homo sapiens
Source: Harmonizome
Sets of proteins targeted by drugs by manual literature curation

## (3R)-3-(FLUOROMETHYL)-N-(3,3,3-TRIFLUOROPROPYL)-1,2,3,4-TETRAHYDROISOQUINOLINE-7-SULFONAMIDE
Genes: PNMT

## Modafinil
Genes: ADRA1B, CYP2B6, CYP2C19, CYP3A5, SLC6A3

## (S)-tacrine(10)-hupyridone
Genes: ACHE

## KW-3902
Genes: ADORA1

## XL147
A sulfonamide that is the N-4-toluenesulfonyl (N-tosyl) derivative of N-(2,1,3-benzothiadiazol-5-yl)quinoxaline-2,3-diamine. A selective PI3K inhibitor used in cancer treatment. (Chemical Entities of Biological Interest Ontology, CHEBI_71957)
Genes: PIK3CA

## Famotidine
A guanidine that has formula C8H15N7O2S3. (Chemical Entities of Biological Interest Ontology, CHEBI_4975)
Genes: HRH2, SLC22A2, SLC22A8

## Naringenin
A trihydroxyflavanone that is flavanone substituted by hydroxy groups at positions 5, 6 and 4'. (Chemical Entities of Biological Interest Ontology, CHEBI_50202)
Genes: ABCC1, ABCG2, SLCO2B1

## CRA_10950
Genes: PRSS1

## (2E)-3-(3,4-DIHYDROXYPHENYL)-2-IMINOPROPANOIC ACID
Genes: DAO

## 6-(N-Phenylcarbamyl)-2-Naphthalenecarboxamidine
Genes: PLAU

## Ixabepilone
Genes: TUBB3

## Heptyl 1-Thiohexopyranoside
Genes: RHO

## Mecasermin
Genes: IGF1R, IGF2R, IGFBP3, INSR

## Hg9a-9, Nonanoyl-N-Hydroxyethylglucamide
Genes: PDE3B

## Decamethonium
A quaternary ammonium ion that is a depolarising muscle relaxant whose structure comprises a decane-1,10-diamine core in which each amino group carries three methyl substituents. (Chemical Entities of Biological Interest Ontology, CHEBI_41934)
Genes: ACHE, BCHE, CHRNA2

## L-Tyrosinamide
An amino acid amide that is L-tyrosine in which the carboxy OH group is replaced by NH2. (Chemical Entities of Biological Interest Ontology, CHEBI_21412)
Genes: BPHL, NPY

## Sulfathiazole
A 1,3-thiazole compound having a 4-aminobenzenesulfonamido group at the 2-position. (Chemical Entities of Biological Interest Ontology, CHEBI_9337)
Genes: CYP19A1

## FR236913
Genes: ADA

## 2,3,-Dihydroxybenzoylserine
Genes: LCN2

## 7,8-Dihydrobiopterin
A dihydropterin that is biopterin dihydrogenated at positions 7 and 8. (Chemical Entities of Biological Interest Ontology, CHEBI_64277)
Genes: NOS2, PAH, PCBD1, TH

## Oxybuprocaine
A benzoate ester in which 4-amino-3-butoxybenzoic acid and 2-(diethylamino)ethanol have combined to form the ester bond; an ester-based local anaesthetic (ester caine) used especially in ophthalmology and otolaryngology. (Chemical Entities of Biological Interest Ontology, CHEBI_309594)
Genes: BCHE, SCN10A

## MGI-114
Genes: FUBP1

## Tofisopam
Genes: PDE10A, PDE2A, PDE3A, PDE4A

## D-4-Phosphoerythronic Acid
Genes: RPIA

## Ciclesonide
Genes: CES1, NR3C1, SERPINA6

## V24343
Genes: CNR1

## Lenalidomide
Genes: ABCB1, CDH5, CRBN, PTGS2, TNFSF11

## Sitaxentan
Genes: EDNRA, EDNRB

## Tioguanine
A 2-aminopurine that is the 6-thiono derivative of 2-amino-1,9-dihydro-6H-purine. (Chemical Entities of Biological Interest Ontology, CHEBI_9555)
Genes: ABCC4, HPRT1

## Jaspisamide A
Genes: ACTA1

